EOMES-19796622 (part 2 of 2)
Mus musculus, Enrichr library ESCAPE

Study: PMID:19796622
Set type: gene sets from embryonic stem cell studies: binding targets, perturbation responses, interactions and screen hits
Resource: http://www.maayanlab.net/ESCAPE/

Down-regulated or lower, continued:
Csta1, A930017M01Rik, Mir124-2hg, Lyplal1, Sftpd, Or8b37, Kbtbd13, Lypd6b, Or8b101, Hoxb8, Sertad4, Rhobtb1, Smarca1, Gm4856, Glra2, A830052D11Rik, Ankmy2, Kcnk4, Flt3, Pak1, C330020E22Rik, Amer1, Mindy1, Slc22a28, Ptger4,
Zfp629, BC049349, Fam110d, Nsg1, Edn1, Akap11, 3100003L05Rik, Tmem63a, Prss37, Susd4, Rab17, Ssty2, CLCA4, Acot6, Mal2, A230055J12RIK, Zfp640, Inpp1, Clcnkb, Resf1, Cops3, Cped1, Nefm, Basp1, Phf11d,
Gm14403, Akr1c18, C230037E05RIK, Xlr, Gid8, A930024E05Rik, Gm7929, Zfp810, Gsdme, GM787, Pcdhb21, Ifi47, Btbd17, Psd3, Or4k77, Itm2a, Piwil1, Dll1, Sult1c2, Pde4b, Morc1, Prr5l, Mup8, Rsph4a, 4930515G01Rik,
Abracl, Angpt2, Gabra3, Igkv4-86, Rasgrp1, Plekhh1, Cdc50b, Cftr, Dapk1, Chp2, Cdh19, Arhgef40, Zfp532, Cd1d1, Mmp23, E030011O05Rik, Ccdc34os, Tmprss11b, Hdgfl3, Cd207, Pde5a, GM7844, C8a, Enox2, Nhs,
Tfap2b, Id3, Magel2, Zfp618, 9430019C24Rik, Akap14, Hoxc12, 9130008F23Rik, C1ql2, Or2y1g, Apol7e, Ripply1, Tub, Pramel4, Rab31, Lin28b, Jph1, Fras1, Nckap5, Pde1a, Phgdh, Notum, Fancl, 2610528J11Rik, Vmn1r23,
Kcne5, Oacyl, Armc3, Gprin1, Gm12866, Sema6a, Nphs1, Mapk1ip1, Tdrd6, Pgm5, Neurod1, 1810024B03Rik, Pzp2, Eldr, GM1354, 4930405N21Rik, Ftcd, GM7963, Nfatc4, Or1f19, Cep55, Pabpc6, Epm2a, Hus1b, Ptprg,
Ppp2r2d, Stra8, AU022751, Dmrta1, Akr1c12, Myot, Mpv17l, Rfx4, Gng13, Scgn, Defa23, H2-Eb1, Or8g34, Rnf122, Tspoap1, Lmbrd2, Gna14, Cacnb2, P3h4, Arhgef3, Prokr1, Or4k15b, Gap43, Slc22a1, Mib2,
Lrrn1, Ppip5k2, Frmd4b, Prrg1, Slc6a15, Cadps2, Lrrn2, Cfap57, 4930579M01Rik, Vash1, Fbxw19, Dapp1, 6720422M22Rik, Il17f, Plekhs1, B020011L13Rik, Zfp423, Snca, Cfap43, Cyp2s1, 4930486L24Rik, Actg2, Klk1b1, Ctss, Gbp3,
Dtx4, Agxt, Dcstamp, 4931430N09Rik, Tcstv1a, Defb13, Dock11, Akr1c13, Or2y7, Slc39a14, Tbx15, Tmeff2, Mmp12, Kcnq2, Klk1b5, Zfp936, 9430078K24Rik, H2-DMb1, Akr1b8, Cst13, Lce3b, Gbp6, 1810014B01Rik, Nipal4, Pycard,
Nap1l2, Tmprss12, Lmo4, Anxa1, Rad9b, Sall3, Lgals6, Wt1, Grm6, Nxph3, Gm5891, Sall2, Myl9, Scml2, Serpinb9e, Npl, Lgr6, Tacstd2, Jrkl, C78692, Cyp4f15, Chrm1, Ube2dnl1, Ccdc194, Zic2,
Vmn2r123, Acta2, Cysrt1, H2-M10.1, Sycp2, Obox6, Gins2, Aadat, Tmprss11c, Tcstv3, Pdzrn3, Tm7sf3, Platr7, AI747699, Otop1, Smc1b, Mdk, Gm16478, Gm525, Trav3-3, Tmc3, Bahcc1, Csta2, Ushbp1, Fzd8,
Tbx22, LOC676870, Scgb1c1, Speer4b, Zfpm2, Sgk1, Lemd1, Ocm, 1110008E08Rik, Gria3, Adam23, 4932412D23Rik, Clca4a, Hsd17b2, Aadac, Ngfr, Cfap77, EG665756, Cyp27b1, Ptchd4, Dmrtc1c1, Mgat4c, Egr1, Cdh9, Tcstv6a,
Pate14, Fam25a, Cpe, Klhl10, Nutf2, Miat, Psg16, Armcx3, Vmn1r5, Pramel48, D830016O14Rik, Kcnj3, Vmn1r53, Pou6f2, Il13ra1, Or1n1b, Irf1, Robo4, 9430085M18Rik, Hsd11b2, Vmn1r46, Krt20, Or8b35, Id1, Gabrb3,
Tmem229a, Slc39a8, Phldb2, 1700028K03Rik, Lama1, Rnf217, Ms4a4b, Nrg1, Or8g28, Fthl17f, 4930519F16Rik, Spns2, Resp18, Ikzf1, Atp10a, Kcnh1, Spmip7, Or8d4, Tafa4, Igkv4-57, Tcea3, Rassf9, Synj2, Spmip9, Samd12,
Il15ra, Jade2, Wfdc15a, Mfng, Crocc2, Speer4d, Sycp1-ps1, AA388235, Mid1ip1, Cyp2j11, Nudt10, Defa6, Cav1, TCRA-V8, C330026H20Rik, Six1, Ptpn18, Irf2bpl, Urah, P2ry1, Calr4, H2ac19, Isg15, Rcbtb2, Grtp1,
Cyp4f14, Crxos, Slc7a7, BC048609, Hook1, Hck, A330023F24Rik, Zfp520-ps, Pnp, Clca1, Akr1c19, 2310067E19Rik, L1td1, Abca1, Sestd1, Dach2, Cbln4, L3mbtl3, Pkhd1, Amigo2, Dzip3, Tmem238, Mfap3l, Xdh, Lrfn4,
Penk, Phox2a, Scgb3a1, Trib2, Zscan5b, Or1e1c, H2-M5, 2210417A02Rik, Mkrn1-ps1, Myb, Zbed3, Bmyc, Rps6ka3, Spib, C330004N01Rik, Uba1y, Or2y10, Gm9918, A430048G15Rik, Dmrtc2, Alox12e, Stag2, Wdr64, Muc4, Majin,
2310043M15Rik, 2210418O10Rik, Rerg, Chil3, 9430065F17Rik, Speer8-ps1, C430039J16Rik, Pramel17, E330016L19Rik, Fam135b, Bcar3, Defb26, Ceacam5, Fjx1, Tmem200a, Kcnj9, Cyp7b1, Hormad1, Krt71, Misp3, Raet1a, Ikzf2, Ric8b, Mras, 4930483J18Rik,
Btla, Gabra1, H2-T13, Hoxb7, Dnajc28, Hsbp1l1, Ecrg4, Thbs4, Cysltr2, Ebf1, Kcnk1, Lrriq1, Pcdh17, Ccdc138, Gbe1, Gm8229, Casp7, Serpinb6d, Tal1, T, Fetub, LOC676330, Efhc2, 9930012K11Rik, Gpm6a,
Tbc1d4, 2810408B13Rik, Ceacam20, Fancf, Ccno, Pde2a, 1700029M20Rik, Or4b12, Zfp57, Myh3, Usf1, Hycc2, Pdzd4, Igkv4-69, Tnfsf11, Xkr6, Casp12, BC066135, Chmp1b2, D430019H16Rik, Pdk1, Rtp3, Ankrd6, Fnd3c2, Acss1,
5033426E14Rik, Sfrp4, E130120C16Rik, Tspan8, D6Ertd160e, Rhoj, 4930449E01Rik, 4930428D20Rik, Anks1b, Tmem141, DBC1, Zdbf2, Ptprj, Sned1, D10Ertd638e, Nlrp4f, Bhlhe22, Tgm1, Enc1, Magee2, Serpinb9g, A130078K24Rik, Cbr3, Dcaf12l1, Ppp1r9b,
Nr2c1, Plcb1, Cyp2b19, Csgalnact1, Cfap161, Shisa2, Cass4, Tfap2d, Itgb8, LOC545174, Sncaip, Tal2, Khdc3, Pramel31, Camkv, Rpl10a-ps2, Il33, Arxes2, Cebpd, Arnt2, Rpl10l, Stxbp3-ps, LOC105246914, 4930447C04Rik, Pogk,
4930535I16Rik, Ift70a1, Hrh3, Pcdh1, Egfl6, Lrrc27, Vmn1r32, 1700121N20Rik, Fam184b, Gpr160, Il10, Psmb8, Rigi, Morrbid, BC046404, Flt4, Igsf1, Mrc1, Gfpt2, G430049J08Rik, Ovol2, Itln1, Calhm6, Calcr, Bcl11b,
Dpp4, Pias2, Clip4, Dab1, GM7050, Dync1i1, Depdc7, Mmp11, MSZF17, Cpb2, Ugt2b34, Lhfpl5, Efna5, Gm5820, 4930461L14Rik, Ifitm3, 5830411K21RIK, H2-T22, Dcc, Zfp979, Esam, Cmklr2, Gm4567, Or14a260, Gm8613,
Ccdc91, Lhpp, Tceal3, Eif1ad15, Adamts15, H3c13, Hoxd1, Zic5, Plek, Pnpla5, Lef1, Foxd3, Slc35d3, 2410137M14Rik, Bphl, 4632404H12Rik, 9330162G02Rik, Cxcl12, Hsd17b11, Arhgef9, Sntb2, Bst1, Loricrin, Aass, R74862, Mtcl3,
Gm6658, Cracd, Fzd5, Fgf14, Etfbkmt, Cyp2r1, Stmn4, Frmd5, Ltb, Kng1, Gm5086, Cntnap2, Sphkap, Foxp1, Capn3, Fxyd7, Sis, Rps2-ps5, Arc, Abi3, Frg2f8, Antxr1, Vmn2r89, Ntng1, Nap1l5,
Klk1b26, Bfsp1, Armcx6, E330009E22RIK, Crabp2, Sytl1, E2f2, Ubr7, Ulbp3, Raver2, 5330413P13Rik, Mybphl, Porcn, 4932431L22Rik, GM1467, Nodal, Rbm20, Eif4a-ps4, Rin2, Prps2, Ovol1, Hapln1, Itpripl1, Scn3a, Mcc,
Tdh, EG666692, C80143, Fam171b, Crct1, Tmc5, Flrt2, Fmn1, Syt1, Aplp1, Esrp1, D130007H15RIK, Tmem181a, St8sia4, Ssty1, Or8b3, Pcdh18, Nr5a2, Tmem254, Fabp7, Cacna1g, Erap1, Or12k8, Trps1, Dock10,
Cldn7, Ldb2, Krtap5-1, Bmerb1, 4933433G19Rik, A830036E02Rik, 9330133O14Rik, Twist1, 9330118A15Rik, Olfr242, Khsrp, 4833447P13Rik, Neurod5, Trim13, Mymx, Cldn34c1, Tubb3, Kcnh5, Zbtb2, Krtap6-5, D17H6S56E-5, Lgr4, Fbxw16, Thsd1, Cdh10,
Esp6, Spink1, Hes2, 6720467L15RIK, Epdr1, Lefty2, Adgrl2, Cd200r2, Bcan, Hrnr, Pdzph1, Stk31, 1700084P21Rik, Pten, 4933408N05Rik, Cytl1, Tox3, Fam3d, Atp1a3, Sycp1, Zkscan4, Tet2, 4933432G23Rik, Nrsn1, Rarg,
Tnfaip8l3, Gm6189, Or5p58, Cthrc1, Slc5a11, Slc43a1, Nr0b1, Dmrt1, Phf21a, Cd200l1, Vmn2r30, Manba, Pck1, Ndufb11b, Slc9a7, Vopp1, Ceacam1, Rarres1, Cdc42ep5, Chst5, Apod, Bche, St6gal1, Dpp6, Slco6b1,
Defa29, A530040E14Rik, Il1rl2, Actn3, Slc10a7, Defb25, Cacng6, Gfra1, Parp12, Armcx2, Arhgef38, Ctsw, Rpl39l, Adgrl3, Cripto, Cgas, Colec12, Usp11, 1700063D05Rik, Trim44, Etl4, Ell2, Sod1, Hes6, Zfp740,
Pou3f3, Slc1a3, Pnoc, Trav7d-6, Stk32b, Zfp799, Dlgap3, Rasgrf2, Drc5, Zfp560, Prdm5, Inhbb, Sinhcaf, Tmtc2, Fgg, 2410080I02Rik, Smr3a, Zfp951, Samd9l, BC032203, Nlrp9c, Clmb, Gm6117, Defa3, Tmem220,
Dnajc6, Aga, Rbm44, Smim5, AI504432, Tac4, Speer9-ps1, Fank1, Lefty1, Pitx2, MSZF81, Ca3, Cnksr3, Il17rd, Gtsf1l, Enpp3, Tagln, Ctxn3, Rnf130, Gabra4, Tmeff1, Onecut1, Trpv5, Anxa10, Gm8016,
Col2a1, Map2k3os, Sfrp2, Hpca, 8430430B14Rik, Cyp2j6, Epop, 4930433N12Rik, Spta1, Eif1a, Fgf4, Cyp2c23, Etv1, Ticam2, Dusp26, Inpp4b, Ptprz1, Cpne5, Igf2bp1, Fcgbp, 4930453H23Rik, Zfp606, Usp17lc, A230083N12Rik, Znf41-ps,
Ldlrad3, Ppdpf, Amz1, Gm6522, 1700108N06Rik, Gdf1, Rhox3a, Xlr4b, Atoh1, Cavin4, GM9422, 4633402D09Rik, Rims4, Hmgn3, Chrd, Gm5, Pif1, Mir124a-1hg, 4930421P05Rik, C330022C24Rik, Vmn1r-ps103, Htr1b, Nxf2, Marveld1, Cnn1,
Gm9124, Syt4, 2500002B13Rik, Efhd1, Gngt2, Fam131b, Schip1, Sox11, Tmem47, Prss23, Slc6a7, Scn2a, Meox2, Etohi7, Phf11c, AB041803, Pitpnc1, Il25, Rtp4, Ercc4, Ankrd34a, Amelx, Brsk1, H60c, Fry,
Jam2, Pde3b, Marveld3, Fcrlb, Gpa33, Cachd1, Epas1, Hlf, Tle4, Or8k35, Abcb1a, Nsg2, 4831410D14, Cfap91, Rassf6, Mup20, Cyp2t4, Atcay, Tuba3b, BC033916, Or1e36-ps1, Stox2, Fgf15, Zfp985, Aim2, BC050777,
Clvs2, Mlc1, Tmem252, Trim67, Sema3a, Bcl6b, Gm5576, Ppp1r26, Prcd, Gm805, Micu3, Caprin2, Spaca1, Zfp1008, Rd3, Gjb1, Cd80, Or10al2, C230040D14, Ramp3, Tcim, Traf3ip2os1, Tmprss3, Mgst1, Gm4793,
Aldh1a7, Mef2c, Tspan32, Parp9, Pgap1, Serpini1, C86695, Gbp8, Evc, Speer4cos, Snap25, Padi6, Myo1g, Nes, Asz1, Mmp14, Mcpt-ps1, Gtsf1, Zcchc12, 4930455B14Rik, Adgrg4, Serpinb6c, D5Ertd605e, Spon1, Ngp,
9630014M24Rik, Cfap100, Zfp608, Mllt11, 1700019A02Rik, Csrp2, Kdm4c, Nkx2-6, RP23-64F17.3, Lrriq4, Sh3gl2, Ott, Rcor2, Dlgap1, Sult1b1, Sp8, Zbtb8a, Has1, 4930412F09Rik, Galr2, Pnma2, AA414992, Smpdl3b, Fbxo16, Dnah7a,
Rab39b, Ccdc85a, Usp17la, Fam3b, Ctrc, 4930591A17Rik, Mkrn1, BC080695, Lyst, Cyp2j9, Igk-V8, Snhg14, Krt75, Fgd4, Lrrc2, Adamts17, Optn, Aopep, Ptchd1, Vmn1r30, Pirt, 9530091C08Rik, A230087F16Rik, Arg2, Neurog3,
Asb4, Prkar2b, Mypn, Wdr95, Zkscan7, A630075K04Rik, C130063K03Rik, Crhbp, Pou3f1, Ca13, Zfp827, Fndc1, Sema3c, F420015M19Rik, Ms4a7, Wipf3, Fgd2, Rundc3b, Txlnb, Cilp2, Cytip, 4933405D12Rik, 6720475J19Rik, Ano1, Atp2b2,
Scml4, 1700020N01Rik, Tex14, Pcdha4, C330004P14Rik, Ppp1r14d, Fgl2, 4933440M02Rik, Neb, Kis2, Unc79, Fam184a, Mrc2, Ak7, Sypl2, Rbpms2, Galnt3, Tnfaip6, Pcsk2, 1700097N02Rik, Runx1t1, Ecel1, Mthfd2l, Sdr42e1, Atp13a4,
Pbx1, Bhlhe23, D130079A08Rik, Enox1, Klra7, Cyp2c54, Kat2b, Frmd7, F2r, Mrgbp, Rhcg, Rai14, H60a, Eppk1, Zic1, Cysltr1, Rimklb, Gsx2, Slc32a1, Slc13a4, Plcxd1, St8sia3, Tubal3, Pdzd2, Zmym3,
AI427809, Cdo1, Raxos1, Obi1, Upk1a, Kndc1, Slitrk4, Gbx1, Defa-rs10, Tmem35a, Ntm, Fstl1, Card11, Hecw1, Emilin3, G6pd2, Zc3h12a, Or4c11c, 1700057H21Rik, E330037M01Rik, Gm16412, Cyp2b23, Rxrg, EG546540, Kcnh8,
Ntrk2, 9130401L11Rik, Nudt11, Col14a1, Ssbp2, Skap2, Tsacc, Rgs2, Duxf3, Lrrc3b, Igkv4-57-1, Vgll2, Pex5l, Rnf17, Ccnd1, Dppa2, Capsl, Fblim1, Dnah6, Mfap2, Kcnip2, Celf4, Chchd10, Tafa1, BC052688,
Eya1, Akap19, Dusp6, Tmem253, Cldn1, Arsb, Vsig2, Evc2, Fam169a, Speer4c1, Trav7-4, Tcfl5, Prmt8, Derl3, Gm5301, LOC665276, Spsb4, 5430421B17, Fgf21, Foxa1, Smarcd3, Rex2, 9430069I07Rik, Vmn1r33, Plscr4,
Tcf7l2, Cyp11a1, 4930599N23Rik, Plac9, Dleu7, Tmem100, Cyp4x1, Akr1c21, Gm266, Cabs1, Pax8, B230317F23Rik, Pdgfrl, Ccnd2, Pdyn, Glul, Rsph14, Prxl2a, Itgb7, D430020J02Rik, Mmp25, Wfdc6a, Lrrc34, Nlrc4, B430119L08Rik,
Apba1, Slc25a31, H2bw2, Cmklr1, Gipc2, Wsb2, Gm4166, Or6c217, Fzd10, Prr19, Spz1, Lrrcc1, 4930429B21Rik, Gm5622, Or2ag2b, Zfp422, Il15, AU018829, Stat4, Dcn, Crip3, Gabrr1, Arl4c, Slc6a13, Stra6,
B930099G20, Cntln, Gdpd2, Platr26, Hoxa10, 4930542C21Rik, Kcns2, Syt11, Ctxnd2, Plekhg1, Fstl5, Ppp1r9a, Defb42, Pla2g2c, Apol7b, Hsf2bp, Tmem59l, Tgtp1, Krabd5, Prkcb, Defa17, Qser1, Pnpla3, Ltbp4, E330033J05Rik,
Hells, Fbxl7, Kif1a, Msantd5f1, Epx, Kat14, Ap1m2, Prkch, Xlr4c, Atf7ip2, Ctse, Accsl, EG668730, Gfod1, A830073O21Rik, Hoxb2, St8sia6, Adamts19, Terb2, Dlc1, Myo10, 2610307P16Rik, Pax2, Arhgef28, Uchl1,
Or8d6, Dhrs7, Msh4, Spock3, Gin1, Gal3st1, Stx3, Cbln2, Mup4, Slc35f2, Crlf1, Xlr3c, Cap2, Nkx2-4, Hoxd13, Tdpoz3, Fam13c, Sorcs2, Chrna9, Bend5, Xirp2, Tsx, 1700013H16Rik, Gbx2, Mageb11,
Sez6, Pom121l2, Vegfc, Cited2, Ackr4, H2-T10, Vmn1r185, Flg2, Atp11b, Igsf21, Tmprss11d, Ms4a14, Cdhr1, Gas2, Sesn3, Disp2, Defa24, Cdkl4, Sardh, Clec10a, Or8b57, Abcg1, Itga3, Col7a1, Ndrg2,
Hoxb1, BC061212, Tstd1, Sap30, Rab33a, Mbnl1, Usp17ld, Sel1l3, Snord116, Alox5, Asphd1, Tek, 4930556J24Rik, Nrgn, Brsk2, Cdrt4, Reep2, Mmp16, Nrep, Mocos, Mos, Pmis2, Atxn7l1, Oprl1, Rhobtb3, Pcp4,
LOC100040223, Nptx2, Mex3a, Radil, Zfyve28, Epha1, Spred1, Gsap, D630003M21Rik, Hoxa7, Hmgcll1, Cyp2c40, Zfp623, Casq1, Ifnl3, Chd5, Tnik, Cyct, Clnk, Pak3, 9430083A17Rik, Syce1, Ralyl, Itpr3, Ms4a4d,
A830018L16Rik, Faim2, Cntfr, Nr0b2, Tmem54, Rragd, Nlgn3, Grb10, Tic1, Elovl4, LOC382131, 1810059H22Rik, Slc12a8, Trank1, Cox8c, Dazl, Krt14, Armcx1, Pdha2, Pon3, Gdf3, Cmas, Lratd2, Or12e8, Lgals3,
Scg5, Mab21l4, Tff3, Abcc4, Ankrd44, Slain1, Lyzl4, Map10, Lpar1, Fbxo32, P2ry6, Cyyr1, Neto2, Dlx6, Pramel39-ps, Asprv1, D730045A05Rik, Irs4, Plxnb1, Serpinb10, Nptx1, Naip5, Dgke, Tmt1a, Phf6,
Epha2, Adgre5, Vash2, Raet1b, Cadps, 2610300M13Rik, 4930551E15Rik, Msantd3, Actl7b, Pllp, Alox5ap, Nox4, Fhit, Tdpoz4, Wdr86, Fmn2, Hoxa5, Ceacam2, Vat1l, Lrrc8b, Pclo, Rab30, Plce1, Zfp62, A530065N20Rik,
Sp110, Cox7b2, Mbl2, Akr1c6, Aoah, Mir670hg, Parp14, Id4, Teddm3, 1700001F09Rik, E030030I06Rik, Ccdc92b, Rab19, Spata31d1a, Kdr, Zscan4c, Msi2, Klhl40, Acp6, Pycr2, Vmn1r239-ps, Xkr5, Nxf3, Hrc, 1500004F05Rik,
Sult1a1, Nt5e, Ffar4, Stmn3, Dnah8, Zfp953, Dlx2, 1810007D17Rik, Ano9, Dpys, Vmn1r24, Spdye4b, Tmem229b, A930007A09Rik, Styxl2, Caps2, Mlana, Syk, LOC665918, Dppa3, Slc10a4, Macc1, Ark2c, Igkc, Atp1a4,
B3galnt1, 5430402P08Rik, Sorbs2, Gm1322, F830001A07Rik, Chac1, Ifit1, Mxd3, Ndn, Hrtfm1, Twf2, 4930503E14Rik, Tfdp2, Gm5989, Ddit4l, Igkv4-56, 1700001O22Rik, Pamr1, Gpr161, Zbtb12, B130040O20Rik, A330048O09Rik, 4833414E09Rik, Cdx1, 5033404E19Rik,
Ano2, Cdkn1c, Cps1, Zfp536, Mgat3, BC037032, 6330405D24Rik, 1700030C10Rik, Grb7, Stambpl1, Rbfa, Tm6sf1, Adam25, Tent5d, Kcnk12, 9330159F19Rik, Ptcra, Uprt, Pof1b, Slc47a1, Trim61, Figla, Ptprtos, Mat2b, CYPT9,
Cdca7l, Krt23, Dtx3l, Psma8, Zfp934, Rln3, Lgr5, Defa-rs2, Armcx4, Bnc2, 2310010J17Rik, Sohlh1, Dlx6os1, Igkv4-77, Mertk, 2210039B01Rik, Srrm4, Tmem145, Zbbx, DBPHT1, Otud6a, Ankrd22, Epcam, Simc1, Gsta3,
Zfp105, Nlrp4c, Lpar6, Parp8, Map7d3, Rnf125, Lgals4, Ccdc160, Ebf4, Bcl11a, Rhbdl3, Mapk11, Prkca, EG226955, Ptp4a3, Msl3l2, Henmt1, Cav2, Ddc, Fpr2, Tcf15, Vwa3b, Hapstr2, Rhbdl2, Lpar4,
Tnfrsf1b, Prm2, Npas1, Cyp2c29, Bnipl, Syt14, Arfgef3, Thsd7a, Ocln, Klra12, Gpc6, Slc5a4b, Gm5617, Gm14092, Ube2u, Krtap4-13, Sema5b, Platr5, Gpm6b, Gpr83, Trim12c, Mapk12, Pex39, Gpx2, Phc1,
Gm7898, Carnmt1, Lcn8, ODZ3, Tmem179, Gm4924, Foxd4, Tuba1a, Flywch2, Klhl7, Glrb, Sly, Gli2, Moxd1, Lrrk2, Defa1, Mmd2, Ptpn5, Vmn1r222, Igdcc4, Meox1, Abcg2, Igkv4-63, 1700042O10Rik, Slc35f1,
Trim24, Gm20559, Tnnc2, Ttn, Amer2, AF067061, D13Ertd42e, Slc22a20, Ccdc149, Vmn1r67, Nckap1l, Arhgap8, Rcan2, Gbp2b, Il17d, Cubn, Apobec2, Nav2, Dock2, Zhx1, 5033406O09Rik, Tshb, Bicdl2, C230031I18RIK, Tmprss7,
B930042K01Rik, Nr4a2, Pcnx2, Rragb, Grhl2, Anxa3, Nppc, Gm9796, Lat, Ifit2, Tspyl5, Bcam, Zfp219, Dhrs3, Dcbld1, Skor1, Chd9, Nnt, Mrpl33, Evpl, Irgm1, Speer5-ps1, Clec2d, Sult6b1, Nr2e3,
Zfp976, Bcor, Cyp2b10, Mafb, DUXBL, Alox15, Kirrel2, 1700048O20Rik, Tgm3, Cyp2j13, Pgbd1, Kcnt2, Insc, Stmn2, Celsr3, Asap3, Proz, Prom2, Sox1, Fut9, Lonrf2, Crispld1, Tceal6, Cbr1, Tspan2os,
Alyreffm14, Nr3c1, Enah, A430010J10Rik, Pde4d, Ptn, Unc45b, Skil, Dop1b, Irak3, Speer4e1, Piwil4, 1700028E11Rik, Msantd5f6, Ct55, Gprasp2, 5930430L01Rik, 5730405O15Rik, BC028528, Fhl4, Ces1g, Popdc3, Adad1, Akr1b1, Pbld2,
Insm1, Cpvl, Cenpv, Dmd, Irx6, Hipk4, Hydin, Snurf, Plekhf1, Il18, Ext1, 4933438K21Rik, Pipox, Defa4, Cacna2d1, Prok2, Brinp2, Myl3, Zbtb33, Ppp1r2-ps7, Rnf180, Baalc, Gm9970, Ankrd35, Arl4a,
Apob, Dennd2d, Cabp4, Mcf2, Vwa2, B130006D01Rik, Sox4, BC063263, Krtap21-1, Pir, Prex2, Zeb2, Slitrk3, 4930533B18Rik, Morc2b, Thbs1, Zcchc3, Ppp1r3d, Ror1, Platr25, Kcnk5, Maml2, Gramd1c, Plcxd3, Sema3e,
4933412E12Rik, Snta1, Vmn2r43, Sptb, Redrum, Dnai1, Xkr7, Mael, Nat8f2, Gm5091, Myh8, Ncoa7, Jakmip2, Ptprd, TCTE3, 1810062O18Rik, Hs3st4, Gli3, Usp44, Aldoart2, Mcl1, Meioc, Ryr3, Slc9a2, Zfp114,
Pkib, Wnt8a, Usp28, Nrcam, Fgf18, Selenop
